Organism: Homo sapiens
Source: miEAA, NPInter mature

microRNAs (19):
hsa-miR-485-3p, hsa-miR-520d-3p, hsa-miR-539-5p, hsa-miR-3148, hsa-miR-330-3p, hsa-miR-548d-3p, hsa-miR-1245a, hsa-miR-105-3p, hsa-miR-27a-3p, hsa-miR-3161, hsa-miR-3163, hsa-miR-7-1-3p, hsa-miR-27b-3p, hsa-miR-7-2-3p, hsa-miR-524-3p, hsa-miR-300, hsa-miR-549a-3p, hsa-miR-577, hsa-miR-548x-3p

microRNA set: GPC4
